nuclear envelope reassembly (GO:0031468)
Caenorhabditis elegans, WormEnrichr library GO Biological Process AutoRIF Predicted zscore

Set type: genes predicted for the term from their co-expression with genes already linked to it

Genes (200):
isw-1, scc-1, hrpu-1, sqv-5, C32D5.10, lin-13, smc-4, glp-1, lin-36, hpo-40, him-1, F33E11.3, hrde-1, pqn-59, lem-2, lat-1, imb-3, F13B12.6, hda-1, sep-1, scc-2, unc-40, nos-1, let-711, slmp-1,
mes-4, Y48G1C.8, rnp-8, Y53F4B.9, tbc-20, wdr-5.3, kin-4, tmem-131, cyk-4, zwl-1, apr-1, npp-10, dog-1, pig-1, npp-8, sur-2, nemp-1, cdt-2, tres-1, Y65A5A.2, gsox-1, gld-4, uba-2, C50F2.2, lem-4,
dock-11, sup-17, hcp-4, ced-9, rcor-1, smc-6, M04F3.5, cip-2A, tim-1, wnk-1, arid-1, F41H10.3, pod-1, ulp-2, prp-8, athp-1, usp-48, ubr-5, pqn-20, M106.2, dna-2, Y73B3A.1, npp-3, rga-3, phf-10,
ani-1, math-33, mex-1, R10E4.11, nefr-1, nmy-2, sftb-1, M03C11.3, ssl-1, tlk-1, ztf-20, mrp-4, Y34D9A.7, pfs-2, cmtr-1, mys-2, F56C9.10, mip-2, hcp-1, npp-7, rha-1, T24B8.7, gpa-16, citk-2, npp-6,
mut-7, C10G11.6, zyg-12, W04A8.6, cdk-2, tam-1, npp-9, ubxn-3, cpb-3, bath-40, cnk-1, mcm-2, mcd-1, klp-19, parp-1, unc-71, Y50D7A.8, snrp-200, srgp-1, T19B4.5, zyg-9, Y77E11A.7, citk-1, sumv-1, fcho-1,
T07C4.3, icp-1, lin-38, orc-1, trr-1, rbm-26, ints-1, rict-1, sop-3, swsn-7, par-4, bltp-2, pqn-87, ect-2, ama-1, ifet-1, gld-1, F53F8.5, wee-1.3, mre-11, tsct-2, ccr-4, larp-5, emb-5, hcp-6,
attf-3, trcs-2, mask-1, K12D12.5, top-2, sas-1, dpy-28, scc-3, taf-6.2, hsr-9, capg-1, wve-1, dhhc-8, cye-1, ppm-1.D, D1044.6, him-6, T23H2.3, apc-17, samp-1, Y41D4B.4, gla-3, lex-1, mep-1, luc-7L3,
cbd-1, pole-1, rga-4, C50B6.3, par-3, taf-2, B0511.12, spt-5, pis-1, nos-3, xpo-1, pold-1, Y57A10A.31, inpp-4B, set-9, Y56A3A.16, rsa-2, npp-14, spd-1, smc-3, pqe-1, Y50D4C.5, ced-3, npp-21, tpxl-1
